pseudopodium membrane
Macaca mulatta, Gene Ontology annotations

The portion of the plasma membrane surrounding a pseudopodium.

Identifier: GO:0031260
Parent terms: is a cell projection membrane; part of pseudopodium
Aspect: cellular component
Evidence codes: IEA electronic annotation

Genes annotated directly (1):
- RAB25 (RAB25, member RAS oncogene family): located in, IEA
